# glutaraldehyde CTD 00006033

Organism: Homo sapiens
Source: Enrichr library DSigDB
Set type: genes related to a drug: targets, kinase assay hits, perturbation signatures and literature links
Resource: http://tanlab.ucdenver.edu/DSigDB/DSigDBv1.0/

Genes (11):
CCL4, CD86, CXCL8, G6PD, GSR, IL1R2, IL6, NFE2L2, PMAIP1, PPARG, TNF
